Sorafenib tosylate
Homo sapiens, DSigDB

Evidence: ChEMBL activity

Targets (2):
- NTSR1 (neurotensin receptor 1): EC50 14600.0 nM
- NFE2L2 (NFE2 like bZIP transcription factor 2): Potency 25929.0 nM
